Organism: Danio rerio
Source: Gene Ontology annotations
Aspect: biological process
Evidence codes: IBA biological aspect of ancestor

Genes annotated directly: involved in, IBA (4):
- gphnb (gephyrin b)
- gphna (gephyrin a)
- shisa7b (shisa family member 7)
- shisa7a (shisa family member 7a)

GO term: gamma-aminobutyric acid receptor clustering
The receptor clustering process in which gamma-aminobutyric acid (GABA) receptors are localized to distinct domains in the cell membrane.
Identifier: GO:0097112
Synonyms: GABA receptor clustering
Parent terms: is a neurotransmitter-gated ion channel clustering; part of postsynaptic membrane organization
